Organism: Saccharomyces cerevisiae S288C
Source: Saccharomyces Genome Database phenotype annotations

Genes whose perturbation gives this phenotype (1):
- ERG27 (3-keto-steroid reductase): null, classical genetics PMID:10535978

Phenotype: auxotrophy (cholesterol)
Parent terms: is a auxotrophy
